Disease: hypotrichosis 4
Species: Drosophila melanogaster
Database: Alliance of Genome Resources disease annotations
Description: A hypotrichosis that has material basis in a autosomal dominant mutation of HR on chromosome 8p21.3.
Identifier: DOID:0110701
Synonyms: HYPT4; Marie Unna congenital hypotrichosis; Marie Unna hereditary hypotrichosis; Marie Unna hereditary hypotrichosis 1; Marie Unna type hypotrichosis; Marie Unna type hypotrichosis 1
Parent terms: is a autosomal dominant disease; is a hypotrichosis
Evidence codes: IEA electronic annotation

Associated genes (1):
- Kdm3 (Lysine demethylase 3): implicated via orthology, IEA based on Hr (Mmu)
